GO term: pinocytosis
Species: Macaca mulatta
Database: Gene Ontology annotations
Description: An endocytosis process that results in the uptake of liquid material by cells from their external environment; literally 'cell drinking'. Liquid is enclosed in vesicles, called pinosomes, formed by invagination of the plasma membrane.
Identifier: GO:0006907
Synonyms: fluid-phase endocytosis
Parent terms: is a endocytosis
Child terms with annotated genes: macropinocytosis (7)
Aspect: biological process
Evidence codes: IBA biological aspect of ancestor; IEA electronic annotation

Genes annotated directly (1):
- SNX5 (sorting nexin 5): involved in, IEA; IBA

Further genes annotated to more specific terms (7):
- CARMIL1 (capping protein regulator and myosin 1 linker 1)
- DOCK2 (dedicator of cytokinesis 2)
- KCNN4 (potassium calcium-activated channel subfamily N member 4)
- MAPKAPK2 (MAPK activated protein kinase 2)
- MAPKAPK3 (MAPK activated protein kinase 3)
- PYCARD (PYD and CARD domain containing)
- SNX33 (sorting nexin 33)
